microRNA set: lamellipodium assembly (GO:0030032)
Species: Mus musculus
Database: miEAA, GO Annotations indirect mature

microRNAs (96):
- mmu-miR-1906
- mmu-miR-7b-5p
- mmu-miR-21a-5p
- mmu-miR-374b-5p
- mmu-miR-193b-3p
- mmu-miR-344d-3p
- mmu-miR-568
- mmu-miR-877-5p
- mmu-miR-466f-3p
- mmu-miR-1907
- mmu-miR-3079-5p
- mmu-miR-1191b-3p
- mmu-miR-190a-5p
- mmu-miR-1903
- mmu-miR-301b-3p
- mmu-miR-369-3p
- mmu-miR-16-5p
- mmu-miR-344f-5p
- mmu-let-7b-5p
- mmu-miR-149-5p
- mmu-miR-155-5p
- mmu-miR-495-3p
- mmu-miR-1195
- mmu-miR-329-3p
- mmu-miR-10b-5p
- mmu-miR-669f-3p
- mmu-miR-124-3p
- mmu-miR-130b-3p
- mmu-miR-5110
- mmu-miR-466d-3p
- mmu-miR-125b-5p
- mmu-miR-15a-5p
- mmu-miR-297b-3p
- mmu-miR-1192
- mmu-miR-181a-5p
- mmu-miR-34a-5p
- mmu-miR-709
- mmu-miR-497a-5p
- mmu-miR-1199-5p
- mmu-miR-340-5p
- mmu-miR-339-5p
- mmu-miR-337-5p
- mmu-miR-222-3p
- mmu-miR-34b-5p
- mmu-miR-466l-3p
- mmu-miR-876-5p
- mmu-miR-221-3p
- mmu-miR-764-3p
- mmu-miR-759
- mmu-miR-590-5p
- mmu-miR-1224-5p
- mmu-miR-3473c
- mmu-miR-5135
- mmu-miR-1927
- mmu-miR-466a-3p
- mmu-miR-298-5p
- mmu-miR-297a-5p
- mmu-miR-17-5p
- mmu-miR-26a-5p
- mmu-miR-467f
- mmu-miR-31-5p
- mmu-miR-3089-5p
- mmu-miR-376c-3p
- mmu-miR-5104
- mmu-miR-665-3p
- mmu-miR-541-5p
- mmu-miR-804
- mmu-miR-34c-5p
- mmu-miR-136-5p
- mmu-miR-130a-3p
- mmu-miR-7650-3p
- mmu-miR-195a-5p
- mmu-miR-3082-5p
- mmu-miR-3103-3p
- mmu-miR-324-3p
- mmu-miR-546
- mmu-miR-466i-3p
- mmu-miR-10a-5p
- mmu-miR-362-3p
- mmu-miR-466f-5p
- mmu-miR-362-5p
- mmu-miR-706
- mmu-miR-344e-3p
- mmu-miR-410-3p
- mmu-miR-139-5p
- mmu-miR-9-5p
- mmu-miR-467g
- mmu-miR-466e-3p
- mmu-miR-301a-3p
- mmu-miR-322-5p
- mmu-miR-1843a-5p
- mmu-miR-5098
- mmu-miR-15b-5p
- mmu-miR-582-5p
- mmu-miR-223-3p
- mmu-miR-34b-3p
